neurogenic-type arthrogryposis multiplex congenita-2
Caenorhabditis elegans, Alliance of Genome Resources disease annotations

An arthrogryposis multiplex congenita that is characterized by congenital contractures at the elbows and knees, myopathy, absence of muscle spindles, congenital heart disease and spinal motor neuron depletion, and has material basis in autosomal recessive inheritance of homozygous mutation in the endoplasmic reticulum-golgi intermediate compartment protein 1 gene (ERGIC1) on chromosome region 5q35.

Identifier: DOID:0090124
Synonyms: AMC2; AMCN; AMC, neurogenic type; arthrogryposis multiplex congenita neurogenic type; neurogenic arthrogryposis multiplex congenita; neurogenic arthrogryposis multiplex congenita 2
Parent terms: is a arthrogryposis multiplex congenita
Evidence codes: IEA electronic annotation

Associated genes (1):
- ergi-1 (Endoplasmic reticulum-Golgi intermediate compartment protein 1): implicated via orthology, IEA based on ERGIC1 (Hsa)
